GTEx eQTL 2025
Organism: Homo sapiens
Source: Harmonizome
Significance values for all gene-SNP pairs testing likelihood that SNP affects gene expression

SCIN (chr7_12571627_T_C_b38; SNP on Chromosome 7 (Genotype Tissue Expression, rs6460967))
KHNYN (chr14_24434758_T_C_b38; SNP on Chromosome 14 (Genotype Tissue Expression, rs12891613))
FGF12 (chr3_192006305_G_C_b38; SNP on Chromosome 3 (Genotype Tissue Expression, rs2649801))
ARMCX3 (chrX_101619561_C_T_b38; SNP on Chromosome X (Genotype Tissue Expression, rs62601886))
TNFRSF10B (chr8_23054723_G_C_b38; SNP on Chromosome 8 (Genotype Tissue Expression, rs13275081))
ARRDC1 (chr9_137629819_C_T_b38; SNP on Chromosome 9 (Genotype Tissue Expression, rs13286765))
USP48 (chr1_21804212_AT_A_b38; SNP on Chromosome 1 (Genotype Tissue Expression, rs60142949))
NUDT8 (chr11_67623239_G_A_b38; SNP on Chromosome 11 (Genotype Tissue Expression, rs11227866))
SPG21 (chr15_65020941_C_A_b38; SNP on Chromosome 15 (Genotype Tissue Expression, rs2946662))
C12orf56 (chr12_64320724_G_T_b38; SNP on Chromosome 12 (Genotype Tissue Expression, rs11175339))
MRGPRX3 (chr11_18129798_C_T_b38; SNP on Chromosome 11 (Genotype Tissue Expression, rs2956631))
ALDH8A1 (chr6_135014038_G_C_b38; SNP on Chromosome 6 (Genotype Tissue Expression, rs6923765))
MTTP (chr4_99529970_G_A_b38; SNP on Chromosome 4 (Genotype Tissue Expression, rs45440196))
EDN3 (chr20_59240197_G_C_b38; SNP on Chromosome 20 (Genotype Tissue Expression, rs73618661))
SLC22A23 (chr6_3529887_G_A_b38; SNP on Chromosome 6 (Genotype Tissue Expression, rs115369845))
VPS37C, CD5 (chr11_61128693_T_C_b38; SNP on Chromosome 11 (Genotype Tissue Expression, rs10792302))
POGZ (chr1_151452495_T_C_b38; SNP on Chromosome 1 (Genotype Tissue Expression, rs12068368))
FTSJ3 (chr17_63757621_T_C_b38; SNP on Chromosome 17 (Genotype Tissue Expression, rs7212196))
FANCG (chr9_35011134_T_C_b38; SNP on Chromosome 9 (Genotype Tissue Expression, rs4878595))
IFT88 (chr13_20576908_T_C_b38; SNP on Chromosome 13 (Genotype Tissue Expression, rs4770059))
TOR1A (chr9_129843199_G_C_b38; SNP on Chromosome 9 (Genotype Tissue Expression, rs59392569))
PTGR2 (chr14_73851970_G_A_b38; SNP on Chromosome 14 (Genotype Tissue Expression, rs8020630))
ITPR2 (chr12_26829972_C_T_b38; SNP on Chromosome 12 (Genotype Tissue Expression, rs4322504))
SERBP1 (chr1_67404485_G_A_b38; SNP on Chromosome 1 (Genotype Tissue Expression, rs12408948))
PPWD1 (chr5_65532732_A_G_b38; SNP on Chromosome 5 (Genotype Tissue Expression, rs10461506))
CASQ2 (chr1_115767809_C_T_b38; SNP on Chromosome 1 (Genotype Tissue Expression, rs10158267))
VAPB (chr20_58430822_C_T_b38; SNP on Chromosome 20 (Genotype Tissue Expression, rs2179684))
GPR63 (chr6_96836935_A_G_b38; SNP on Chromosome 6 (Genotype Tissue Expression, rs13210817))
WDR87 (chr19_37884425_C_T_b38; SNP on Chromosome 19 (Genotype Tissue Expression, rs4803541))
PTGER3 (chr1_71034505_T_C_b38; SNP on Chromosome 1 (Genotype Tissue Expression, rs11209739))
